microRNA set: GAUAGAC
Species: Mus musculus
Database: miEAA, miRBase Seed family mature

microRNAs (1):
- mmu-miR-463-3p
